Organism: Homo sapiens
Source: Harmonizome dataset Biocarta Pathways
Set type: pathway
Association: protein-pathway associations from curated pathways
Measurement: association by literature curation

Genes (20):
- DCTN6 (dynactin subunit 6)
- DNAH5 (dynein axonemal heavy chain 5)
- CLIP1 (CAP-Gly domain containing linker protein 1)
- DNAH8 (dynein axonemal heavy chain 8)
- CDK5R1 (cyclin dependent kinase 5 regulatory subunit 1)
- CSNK2A1 (casein kinase 2 alpha 1)
- RELN (reelin)
- DCTN2 (dynactin subunit 2)
- DCTN1 (dynactin subunit 1)
- DCTN3 (dynactin subunit 3)
- LRP8 (LDL receptor related protein 8)
- DNAH6 (dynein axonemal heavy chain 6)
- DCX (doublecortin)
- ABL1 (ABL proto-oncogene 1, non-receptor tyrosine kinase)
- DNAH1 (dynein axonemal heavy chain 1)
- DNAH3 (dynein axonemal heavy chain 3)
- NDEL1 (nudE neurodevelopment protein 1 like 1)
- PAFAH1B1 (platelet activating factor acetylhydrolase 1b regulatory subunit 1)
- DYNLL1 (dynein light chain LC8-type 1)
- CDK5 (cyclin dependent kinase 5)

Gene set: lissencephaly gene (lis1) in neuronal migration and development
Link: http://cgap.nci.nih.gov/Pathways/BioCarta/h_Lis1Pathway
